microRNA set: cardiolipin acyl-chain remodeling (GO:0035965)
Species: Homo sapiens
Database: miEAA, GO Annotations indirect mature

microRNAs (128):
hsa-let-7b-5p, hsa-let-7c-5p, hsa-miR-100-3p, hsa-miR-103a-2-5p, hsa-miR-1200, hsa-miR-122b-3p, hsa-miR-124-3p, hsa-miR-125a-5p, hsa-miR-1260a, hsa-miR-1260b, hsa-miR-128-3p, hsa-miR-130a-3p, hsa-miR-130b-3p, hsa-miR-141-3p, hsa-miR-142-5p, hsa-miR-1468-3p, hsa-miR-155-5p, hsa-miR-181a-5p, hsa-miR-181b-5p, hsa-miR-181c-5p, hsa-miR-181d-5p, hsa-miR-186-5p, hsa-miR-188-3p, hsa-miR-192-3p, hsa-miR-19a-3p,
hsa-miR-19b-3p, hsa-miR-203a-3p, hsa-miR-21-3p, hsa-miR-2467-3p, hsa-miR-26b-5p, hsa-miR-301a-3p, hsa-miR-301b-3p, hsa-miR-302a-3p, hsa-miR-302b-3p, hsa-miR-302b-5p, hsa-miR-302c-3p, hsa-miR-302c-5p, hsa-miR-302d-3p, hsa-miR-302d-5p, hsa-miR-302e, hsa-miR-30a-5p, hsa-miR-30b-5p, hsa-miR-30c-5p, hsa-miR-30d-5p, hsa-miR-30e-5p, hsa-miR-3125, hsa-miR-3133, hsa-miR-3149, hsa-miR-3156-3p, hsa-miR-3187-3p,
hsa-miR-3190-3p, hsa-miR-3202, hsa-miR-335-5p, hsa-miR-338-3p, hsa-miR-340-5p, hsa-miR-3665, hsa-miR-3666, hsa-miR-372-3p, hsa-miR-373-3p, hsa-miR-378a-5p, hsa-miR-3908, hsa-miR-3911, hsa-miR-3916, hsa-miR-3919, hsa-miR-3934-5p, hsa-miR-3942-5p, hsa-miR-421, hsa-miR-4262, hsa-miR-4295, hsa-miR-4324, hsa-miR-4435, hsa-miR-4446-5p, hsa-miR-4495, hsa-miR-4533, hsa-miR-454-3p,
hsa-miR-4649-3p, hsa-miR-4691-5p, hsa-miR-4701-5p, hsa-miR-4703-5p, hsa-miR-4736, hsa-miR-4756-3p, hsa-miR-4766-3p, hsa-miR-4778-3p, hsa-miR-484, hsa-miR-5008-5p, hsa-miR-519a-3p, hsa-miR-519b-3p, hsa-miR-519c-3p, hsa-miR-520a-3p, hsa-miR-520b-3p, hsa-miR-520c-3p, hsa-miR-520d-3p, hsa-miR-520e-3p, hsa-miR-541-3p, hsa-miR-544b, hsa-miR-548aj-5p, hsa-miR-548aw, hsa-miR-548f-5p, hsa-miR-548g-5p, hsa-miR-548s,
hsa-miR-548x-5p, hsa-miR-5590-3p, hsa-miR-568, hsa-miR-5680, hsa-miR-588, hsa-miR-6089, hsa-miR-615-3p, hsa-miR-652-3p, hsa-miR-654-5p, hsa-miR-6721-5p, hsa-miR-6749-3p, hsa-miR-6752-3p, hsa-miR-6756-3p, hsa-miR-6760-5p, hsa-miR-6792-3p, hsa-miR-6833-5p, hsa-miR-6835-3p, hsa-miR-6847-5p, hsa-miR-6859-5p, hsa-miR-6875-3p, hsa-miR-6878-5p, hsa-miR-7113-3p, hsa-miR-7515, hsa-miR-877-3p, hsa-miR-892c-5p,
hsa-miR-9-3p, hsa-miR-922, hsa-miR-92a-3p
